Phenotype: resistance to magnesium chloride and sodium dodecyl sulfate (part 4 of 4)
Species: Schizosaccharomyces pombe
Database: PomBase single-locus phenotype annotations
Description: An increased chemical resistance phenotype observed in the vegetative growth phase of the life cycle in which cells grow in the presence of higher concentrations of magnesium chloride and sodium dodecyl sulfate than normal.
Identifier: FYPO:0009087
Synonyms: resistance to magnesium chloride and SDS; resistance to magnesium chloride and SDS during vegetative growth; resistance to magnesium chloride and SDS in combination; resistance to magnesium chloride and sodium dodecyl sulfate during vegetative growth; resistance to magnesium chloride and sodium dodecyl sulfate in combination; resistant to magnesium chloride and SDS
Parent terms: is a increased resistance to chemical during vegetative growth

Genes whose perturbation gives this phenotype, continued:
- SPOM_SPCC417.16: SPCC417.16delta (deletion, cell growth assay) PMID:37787768
- rbd3: rbd3delta (deletion, cell growth assay) PMID:37787768
- nro1 (protein Nro1): nro1delta (deletion, cell growth assay) PMID:37787768
- ubp2: ubp2delta (deletion, cell growth assay) PMID:37787768
- atg5: atg5delta (deletion, cell growth assay) PMID:37787768
- pfd1: pfd1delta (deletion, cell growth assay) PMID:37787768
- rpl15: rpl15delta (deletion, cell growth assay) PMID:37787768
- SPOM_SPCC663.15C: SPCC663.15cdelta (deletion, cell growth assay) PMID:37787768
- aps1: aps1delta (deletion, cell growth assay) PMID:37787768
- ubc15 (ubiquitin-conjugating enzyme Ubc15): ubc15delta (deletion, cell growth assay) PMID:37787768
- fnp1: fnp1delta (deletion, cell growth assay) PMID:37787768
- SPOM_SPBPB21E7.10: SPBPB21E7.10delta (deletion, cell growth assay) PMID:37787768
- SPOM_SPBPB21E7.11: SPBPB21E7.11delta (deletion, cell growth assay) PMID:37787768
- ins1 (INSIG domain protein): ins1delta (deletion, cell growth assay) PMID:37787768
- tsr401: tsr401delta (deletion, cell growth assay) PMID:37787768
- rpl803: rpl803delta (deletion, cell growth assay) PMID:37787768
- sep1: sep1delta (deletion, cell growth assay) PMID:37787768
- mis20: mis20delta (deletion, cell growth assay) PMID:37787768
- rps1602: rps1602delta (deletion, cell growth assay) PMID:37787768
- myp2: myp2delta (deletion, cell growth assay) PMID:37787768
- mrl1: mrl1delta (deletion, cell growth assay) PMID:37787768
- ppk9: ppk9delta (deletion, cell growth assay) PMID:37787768
- ngg1 (SAGA complex subunit Ngg1/Ada3): ngg1delta (deletion, cell growth assay) PMID:37787768
- glm1: glm1delta (deletion, cell growth assay) PMID:37787768
- pex32: pex32delta (deletion, cell growth assay) PMID:37787768
- prm1: prm1delta (deletion, cell growth assay) PMID:37787768
- cbp3: cbp3delta (deletion, cell growth assay) PMID:37787768
- SPOM_SPAC7D4.08: SPAC7D4.08delta (deletion, cell growth assay) PMID:37787768
- SPOM_SPBC1E8.02: SPBC1E8.02delta (deletion, cell growth assay) PMID:37787768
- rpl2002: rpl2002delta (deletion, cell growth assay) PMID:37787768
- apl6: apl6delta (deletion, cell growth assay) PMID:37787768
- pdr1: pdr1delta (deletion, cell growth assay) PMID:37787768
- atg1: atg1delta (deletion, cell growth assay) PMID:37787768
- sre1: sre1delta (deletion, cell growth assay) PMID:37787768
- tco1: tco1delta (deletion, cell growth assay) PMID:37787768
- mok13: mok13delta (deletion, cell growth assay) PMID:37787768
- slm1: slm1delta (deletion, cell growth assay) PMID:37787768
- mrpl39: mrpl39delta (deletion, cell growth assay) PMID:37787768
- pet2: pet2delta (deletion, cell growth assay) PMID:37787768
- clr1: clr1delta (deletion, cell growth assay) PMID:37787768
- rqc2 (ribosome quality control complex subunit Rqc2): rqc2delta (deletion, cell growth assay) PMID:37787768
- ips1: ips1delta (deletion, cell growth assay) PMID:37787768
- mug103: mug103delta (deletion, cell growth assay) PMID:37787768
- ham1 (nucleoside triphosphatase Ham1): ham1delta (deletion, cell growth assay) PMID:37787768
- rns1: rns1delta (deletion, cell growth assay) PMID:37787768
- rps2802: rps2802delta (deletion, cell growth assay) PMID:37787768
- mbx1: mbx1delta (deletion, cell growth assay) PMID:37787768
- grt1: grt1delta (deletion, cell growth assay) PMID:37787768
- pyp3 (protein tyrosine phosphatase Pyp3): pyp3delta (deletion, cell growth assay) PMID:37787768
- mtx1: mtx1delta (deletion, cell growth assay) PMID:37787768
- maf1: maf1delta (deletion, cell growth assay) PMID:37787768
- SPOM_SPAC458.02C: SPAC458.02cdelta (deletion, cell growth assay) PMID:37787768
- adh8: adh8delta (deletion, cell growth assay) PMID:37787768
- hri2: hri2delta (deletion, cell growth assay) PMID:37787768
- nrm1: nrm1delta (deletion, cell growth assay) PMID:37787768
- mub1: mub1delta (deletion, cell growth assay) PMID:37787768
- SPOM_SPBPB2B2.07C: SPBPB2B2.07cdelta (deletion, cell growth assay) PMID:37787768
- atp20: atp20delta (deletion, cell growth assay) PMID:37787768
- cce1: cce1delta (deletion, cell growth assay) PMID:37787768
- arp8: arp8delta (deletion, cell growth assay) PMID:37787768
- rtc3: rtc3delta (deletion, cell growth assay) PMID:37787768
- not2: not2delta (deletion, cell growth assay) PMID:37787768
- dld2: dld2delta (deletion, cell growth assay) PMID:37787768
- ppk27: ppk27delta (deletion, cell growth assay) PMID:37787768
- yox1: yox1delta (deletion, cell growth assay) PMID:37787768
- kap123: kap123delta (deletion, cell growth assay) PMID:37787768
- put4: put4delta (deletion, cell growth assay) PMID:37787768
- rps1902: rps1902delta (deletion, cell growth assay) PMID:37787768
- ssd2: ssd2delta (deletion, cell growth assay) PMID:37787768
- pfd6: pfd6delta (deletion, cell growth assay) PMID:37787768
- SPOM_SPAC1B3.15C: SPAC1B3.15cdelta (deletion, cell growth assay) PMID:37787768
- lon1: lon1delta (deletion, cell growth assay) PMID:37787768
- SPOM_SPAC513.04: SPAC513.04delta (deletion, cell growth assay) PMID:37787768
- xpa1 (X-Pro dipeptidase): xpa1delta (deletion, cell growth assay) PMID:37787768
- hob2: hob2delta (deletion, cell growth assay) PMID:37787768
- nto1: nto1delta (deletion, cell growth assay) PMID:37787768
- not3: not3delta (deletion, cell growth assay) PMID:37787768
- spo15: spo15delta (deletion, cell growth assay) PMID:37787768
- SPOM_SPAC15A10.06: nhx1delta (deletion, cell growth assay) PMID:37787768
- hrp1: hrp1delta (deletion, cell growth assay) PMID:37787768
- tbc13: tbc13delta (deletion, cell growth assay) PMID:37787768
- ufd2 (ubiquitin-protein ligase E4): ufd2delta (deletion, cell growth assay) PMID:37787768
- zhf1: zhf1delta (deletion, cell growth assay) PMID:37787768
- pap1: pap1delta (deletion, cell growth assay) PMID:37787768
- ccq1: ccq1delta (deletion, cell growth assay) PMID:37787768
- cfh1: cfh1delta (deletion, cell growth assay) PMID:37787768
- SPOM_SPAC16E8.13: SPAC16E8.13delta (deletion, cell growth assay) PMID:37787768
- SPOM_SPAC869.03C (urea transporter): SPAC869.03cdelta (deletion, cell growth assay) PMID:37787768
- prt1: prt1delta (deletion, cell growth assay) PMID:37787768
- wtf5 (wtf antidote-like meiotic drive suppressor Wtf5): wtf5delta (deletion, cell growth assay) PMID:37787768
- mde1: mde1delta (deletion, cell growth assay) PMID:37787768
- mcp1: mcp1delta (deletion, cell growth assay) PMID:37787768
- pek1: pek1delta (deletion, cell growth assay) PMID:37787768
- mfm1: mfm1delta (deletion, cell growth assay) PMID:37787768
- pnk1: pnk1delta (deletion, cell growth assay) PMID:37787768
- SPOM_SPAC1786.04: SPAC1786.04delta (deletion, cell growth assay) PMID:37787768
- rpl39: rpl39delta (deletion, cell growth assay) PMID:37787768
- rrp8: rrp8delta (deletion, cell growth assay) PMID:37787768
- mbx2: mbx2delta (deletion, cell growth assay) PMID:37787768
- atp2: atp2delta (deletion, cell growth assay) PMID:37787768
- ogm4 (ER membrane O-mannosyltransferase Ogm4): ogm4delta (deletion, cell growth assay) PMID:37787768
- bub1: bub1delta (deletion, cell growth assay) PMID:37787768
- ect1: ect1delta (deletion, cell growth assay) PMID:37787768
- new4: new4delta (deletion, cell growth assay) PMID:37787768
- SPOM_SPAC922.05C: SPAC922.05cdelta (deletion, cell growth assay) PMID:37787768
- SPOM_SPBC15C4.04C: SPBC15C4.04cdelta (deletion, cell growth assay) PMID:37787768
- nce101: nce101delta (deletion, cell growth assay) PMID:37787768
- sfr1: sfr1delta (deletion, cell growth assay) PMID:37787768
- mtg1: mtg1delta (deletion, cell growth assay) PMID:37787768
- csr101: csr101delta (deletion, cell growth assay) PMID:37787768
- SPOM_SPAC16C9.01C: SPAC16C9.01cdelta (deletion, cell growth assay) PMID:37787768
- SPOM_SPAC9E9.15: SPAC9E9.15delta (deletion, cell growth assay) PMID:37787768
- mta1: mta1delta (deletion, cell growth assay) PMID:37787768
- mce1: mce1delta (deletion, cell growth assay) PMID:37787768
- SPOM_SPAC22F8.03C: SPAC22F8.03cdelta (deletion, cell growth assay) PMID:37787768
- hip4: hip4delta (deletion, cell growth assay) PMID:37787768
- rrp1: rrp1delta (deletion, cell growth assay) PMID:37787768
- opa3: opa3delta (deletion, cell growth assay) PMID:37787768
- rei1: rei1delta (deletion, cell growth assay) PMID:37787768
- tms1: tms1delta (deletion, cell growth assay) PMID:37787768
- aim19 (protein aim19): aim19delta (deletion, cell growth assay) PMID:37787768
- SPOM_SPAC1687.08: SPAC1687.08delta (deletion, cell growth assay) PMID:37787768
- oca3: oca3delta (deletion, cell growth assay) PMID:37787768
- SPOM_SPAC1B3.08: SPAC1B3.08delta (deletion, cell growth assay) PMID:37787768
- rfp2: rfp2delta (deletion, cell growth assay) PMID:37787768
- atg16: atg16delta (deletion, cell growth assay) PMID:37787768
- mug150: mug150delta (deletion, cell growth assay) PMID:37787768
- SPOM_SPBC32F12.07C: SPBC32F12.07cdelta (deletion, cell growth assay) PMID:37787768
- hus1 (checkpoint clamp complex protein Hus1): hus1delta (deletion, cell growth assay) PMID:37787768
- mug146: mug146delta (deletion, cell growth assay) PMID:37787768
- rcf1: rcf1delta (deletion, cell growth assay) PMID:37787768
- atg2: atg2delta (deletion, cell growth assay) PMID:37787768
- trm11: trm11delta (deletion, cell growth assay) PMID:37787768
- SPOM_SPAC926.02: SPAC926.02delta (deletion, cell growth assay) PMID:37787768
- ypa1: ypa1delta (deletion, cell growth assay) PMID:37787768
- tel1 (ATM checkpoint kinase): tel1delta (deletion, cell growth assay) PMID:37787768
- scp1 (Sre1 cleavage-activating protein Scap Scp1): scp1delta (deletion, cell growth assay) PMID:37787768
- mug15: mug15delta (deletion, cell growth assay) PMID:37787768
- jnm1: jnm1delta (deletion, cell growth assay) PMID:37787768
- SPOM_SPBP8B7.32: SPBP8B7.32delta (deletion, cell growth assay) PMID:37787768
- spn5: spn5delta (deletion, cell growth assay) PMID:37787768
- siw14: siw14delta (deletion, cell growth assay) PMID:37787768
- nts1: nts1delta (deletion, cell growth assay) PMID:37787768
- hrp3: hrp3delta (deletion, cell growth assay) PMID:37787768
- atg6: atg6delta (deletion, cell growth assay) PMID:37787768
- SPOM_SPCC191.01: SPCC191.01delta (deletion, cell growth assay) PMID:37787768
- SPOM_SPAC4G9.19: SPAC4G9.19delta (deletion, cell growth assay) PMID:37787768
- msy2: msy2delta (deletion, cell growth assay) PMID:37787768
- SPOM_SPAC6G9.01C: SPAC6G9.01cdelta (deletion, cell growth assay) PMID:37787768
- alr1: alr1delta (deletion, cell growth assay) PMID:37787768
- ubp16: ubp16delta (deletion, cell growth assay) PMID:37787768
- tam12: tam12delta (deletion, cell growth assay) PMID:37787768
- SPOM_SPAC9.07C (GTPase Rbg1): SPAC9.07cdelta (deletion, cell growth assay) PMID:37787768
- SPOM_SPAC23A1.14C: SPAC23A1.14cdelta (deletion, cell growth assay) PMID:37787768
- svf1: svf1delta (deletion, cell growth assay) PMID:37787768
- pan5 (2-dehydropantoate 2-reductase): pan5delta (deletion, cell growth assay) PMID:37787768
- pth2: pth2delta (deletion, cell growth assay) PMID:37787768
- SPOM_SPAC2H10.01: SPAC2H10.01delta (deletion, cell growth assay) PMID:37787768
- dcn1 (neddylation protein Dcn1): dcn1delta (deletion, cell growth assay) PMID:37787768
- ucp6: ucp6delta (deletion, cell growth assay) PMID:37787768
- cyp4: cyp4delta (deletion, cell growth assay) PMID:37787768
- git1: git1delta (deletion, cell growth assay) PMID:37787768
- SPOM_SPCC191.10: SPCC191.10delta (deletion, cell growth assay) PMID:37787768
- bhd1: bhd1delta (deletion, cell growth assay) PMID:37787768
- fim1 (fimbrin): fim1delta (deletion, cell growth assay) PMID:37787768
- hht3: hht3delta (deletion, cell growth assay) PMID:37787768
- mfc1: mfc1delta (deletion, cell growth assay) PMID:37787768
- SPOM_SPCC1840.07C: SPCC1840.07cdelta (deletion, cell growth assay) PMID:37787768
- lsg1: lsg1delta (deletion, cell growth assay) PMID:37787768
- pld1: pld1delta (deletion, cell growth assay) PMID:37787768
- vps32: vps32delta (deletion, cell growth assay) PMID:37787768
- tam8: tam8delta (deletion, cell growth assay) PMID:37787768
- ubp14: ubp14delta (deletion, cell growth assay) PMID:37787768
- mug161: mug161delta (deletion, cell growth assay) PMID:37787768
- rcr1 (protein Rcr1): rcr1delta (deletion, cell growth assay) PMID:37787768
- cif1: cif1delta (deletion, cell growth assay) PMID:37787768
- pfd2: pfd2delta (deletion, cell growth assay) PMID:37787768
- SPOM_SPCC297.06C: SPCC297.06cdelta (deletion, cell growth assay) PMID:37787768
- pet801: pet801delta (deletion, cell growth assay) PMID:37787768
- rrf1: rrf1delta (deletion, cell growth assay) PMID:37787768
- pus4: pus4delta (deletion, cell growth assay) PMID:37787768
- ade9: ade9delta (deletion, cell growth assay) PMID:37787768
- aha1: aha1delta (deletion, cell growth assay) PMID:37787768
- SPOM_SPBC405.02C: SPBC405.02cdelta (deletion, cell growth assay) PMID:37787768
- iss10: iss10delta (deletion, cell growth assay) PMID:37787768
- SPOM_SPCC16A11.03C: SPCC16A11.03cdelta (deletion, cell growth assay) PMID:37787768
- his4: his4delta (deletion, cell growth assay) PMID:37787768
- ubc14: ubc14delta (deletion, cell growth assay) PMID:37787768
- rpl1801: rpl1801delta (deletion, cell growth assay) PMID:37787768
- eis1: eis1delta (deletion, cell growth assay) PMID:37787768
- ptc2: ptc2delta (deletion, cell growth assay) PMID:37787768
- mug129: mug129delta (deletion, cell growth assay) PMID:37787768
- ltv1 (ribosome biogenesis protein Ltv1): ltv1delta (deletion, cell growth assay) PMID:37787768
- SPOM_SPCC777.02: SPCC777.02delta (deletion, cell growth assay) PMID:37787768
- oxr1: oxr1delta (deletion, cell growth assay) PMID:37787768
- acl2: acl2delta (deletion, cell growth assay) PMID:37787768
- pab1: pab1delta (deletion, cell growth assay) PMID:37787768
- zip2 (zinc transporter): zip2delta (deletion, cell growth assay) PMID:37787768
- osh41: osh41delta (deletion, cell growth assay) PMID:37787768
- erg32: erg32delta (deletion, cell growth assay) PMID:37787768
- map3: map3delta (deletion, cell growth assay) PMID:37787768
- ker1: ker1delta (deletion, cell growth assay) PMID:37787768
- rps1801: rps1801delta (deletion, cell growth assay) PMID:37787768
- SPOM_SPBC16H5.08C: SPBC16H5.08cdelta (deletion, cell growth assay) PMID:37787768
- rps2302: rps2302delta (deletion, cell growth assay) PMID:37787768
- coa1: coa1delta (deletion, cell growth assay) PMID:37787768
- dpb4: dpb4delta (deletion, cell growth assay) PMID:37787768
- mrh5 (RNA helicase): mrh5delta (deletion, cell growth assay) PMID:37787768
- nhe1: nhe1delta (deletion, cell growth assay) PMID:37787768
- ptp4: ptp4delta (deletion, cell growth assay) PMID:37787768
- sin1: sin1delta (deletion, cell growth assay) PMID:37787768
- tef101: tef101delta (deletion, cell growth assay) PMID:37787768
- rhp18: rhp18delta (deletion, cell growth assay) PMID:37787768
- ppk24: ppk24delta (deletion, cell growth assay) PMID:37787768
- ubx2: ubx2delta (deletion, cell growth assay) PMID:37787768
- ecm29: ecm29delta (deletion, cell growth assay) PMID:37787768
- SPOM_SPAC1F7.11C: SPAC1F7.11cdelta (deletion, cell growth assay) PMID:37787768
- egd2: egd2delta (deletion, cell growth assay) PMID:37787768
- rmn1: rmn1delta (deletion, cell growth assay) PMID:37787768
- SPOM_SPBC215.11C: SPBC215.11cdelta (deletion, cell growth assay) PMID:37787768
- pyp2: pyp2delta (deletion, cell growth assay) PMID:37787768
- pcl1 (Fe(2+) transporter Pcl1): pcl1delta (deletion, cell growth assay) PMID:37787768
- SPOM_SPBPB21E7.05: SPBPB21E7.05delta (deletion, cell growth assay) PMID:37787768
- ubi2: ubi2delta (deletion, cell growth assay) PMID:37787768
- gpi7: gpi7delta (deletion, cell growth assay) PMID:37787768
- sft1: sft1delta (deletion, cell growth assay) PMID:37787768
- ght3: ght3delta (deletion, cell growth assay) PMID:37787768
- aim21: aim21delta (deletion, cell growth assay) PMID:37787768
- new14 (protein new14): new14delta (deletion, cell growth assay) PMID:37787768
- spn3: spn3delta (deletion, cell growth assay) PMID:37787768
- dhc1: dhc1delta (deletion, cell growth assay) PMID:37787768
- atx1: atx1delta (deletion, cell growth assay) PMID:37787768
- saw1: saw1delta (deletion, cell growth assay) PMID:37787768
- ssm4: ssm4delta (deletion, cell growth assay) PMID:37787768
- mfs2: mfs2delta (deletion, cell growth assay) PMID:37787768
- SPOM_SPCC23B6.02C: ecm1delta (deletion, cell growth assay) PMID:37787768
- adg1: adg1delta (deletion, cell growth assay) PMID:37787768
- obr1: obr1delta (deletion, cell growth assay) PMID:37787768
- SPOM_SPBC23G7.14: SPBC23G7.14delta (deletion, cell growth assay) PMID:37787768
- csr102: csr102delta (deletion, cell growth assay) PMID:37787768
- atg13: atg13delta (deletion, cell growth assay) PMID:37787768
- tho3: tho3delta (deletion, cell growth assay) PMID:37787768
- ada2: ada2delta (deletion, cell growth assay) PMID:37787768
- dus4: dus4delta (deletion, cell growth assay) PMID:37787768
- vps60: vps60delta (deletion, cell growth assay) PMID:37787768
- SPOM_SPBC14C8.15 (triglyceride lipase-cholesterol esterase): SPBC14C8.15delta (deletion, cell growth assay) PMID:37787768
- cdb4: cdb4delta (deletion, cell growth assay) PMID:37787768
- gmf1: gmf1delta (deletion, cell growth assay) PMID:37787768
- yhb1: yhb1delta (deletion, cell growth assay) PMID:37787768
- tpp1: tpp1delta (deletion, cell growth assay) PMID:37787768
- SPOM_SPAC1399.06: SPAC1399.06delta (deletion, cell growth assay) PMID:37787768
- nsk1: nsk1delta (deletion, cell growth assay) PMID:37787768
- noc12: noc12delta (deletion, cell growth assay) PMID:37787768
- sgf29: sgf29delta (deletion, cell growth assay) PMID:37787768
- rgf1 (RhoGEF family guanine nucleotide exchange factor Rgf1): rgf1delta (deletion, cell growth assay) PMID:37787768
- SPOM_SPBC1685.17: SPBC1685.17delta (deletion, cell growth assay) PMID:37787768
- rsm1: rsm1delta (deletion, cell growth assay) PMID:37787768
- the4: the4delta (deletion, cell growth assay) PMID:37787768
- SPOM_SPAC29E6.09: SPAC29E6.09delta (deletion, cell growth assay) PMID:37787768
- ysp2: ysp2delta (deletion, cell growth assay) PMID:37787768
- mug162: mug162delta (deletion, cell growth assay) PMID:37787768
- rct1: rct1delta (deletion, cell growth assay) PMID:37787768
- SPOM_SPAC27F1.10 (uncharacterized protein): SPAC27F1.10delta (deletion, cell growth assay) PMID:37787768
- ebs1: esl1delta (deletion, cell growth assay) PMID:37787768
- SPOM_SPCC569.05C: SPCC569.05cdelta (deletion, cell growth assay) PMID:37787768
- qng1: qng1delta (deletion, cell growth assay) PMID:37787768
- SPOM_SPACUNK4.13C: ola2delta (deletion, cell growth assay) PMID:37787768
- csm1: csm1delta (deletion, cell growth assay) PMID:37787768
- edc3: edc3delta (deletion, cell growth assay) PMID:37787768
- fet4: fet4delta (deletion, cell growth assay) PMID:37787768
- lat1: lat1delta (deletion, cell growth assay) PMID:37787768
- zds1: zds1delta (deletion, cell growth assay) PMID:37787768
- naa38: naa38delta (deletion, cell growth assay) PMID:37787768
- bmt5: bmt5delta (deletion, cell growth assay) PMID:37787768
- mug16 (UNC-50 family protein, implicated in vesicle-mediated transport): mug16delta (deletion, cell growth assay) PMID:37787768
- cue1: cue1delta (deletion, cell growth assay) PMID:37787768
- upf1: upf1delta (deletion, cell growth assay) PMID:37787768
- SPOM_SPBC8D2.18C: sah1delta (deletion, cell growth assay) PMID:37787768
- SPOM_SPBC12C2.03C: SPBC12C2.03cdelta (deletion, cell growth assay) PMID:37787768
- swd3: swd3delta (deletion, cell growth assay) PMID:37787768
- nta1: nta1delta (deletion, cell growth assay) PMID:37787768
- spp27 (RNA polymerase I upstream activation factor complex subunit Spp27): spp27delta (deletion, cell growth assay) PMID:37787768
- nth1: nth1delta (deletion, cell growth assay) PMID:37787768
- mni1: mni1delta (deletion, cell growth assay) PMID:37787768
- ftm5: ftm5delta (deletion, cell growth assay) PMID:37787768
- yak3 (aldose reductase ARK13 family YakC, implicated in cellular detoxification from family members): yak3delta (deletion, cell growth assay) PMID:37787768
- qcr9 (ubiquinol--cytochrome-c reductase subunit 9): qcr9delta (deletion, cell growth assay) PMID:37787768
- txl1: txl1delta (deletion, cell growth assay) PMID:37787768
- pho843: pho843delta (deletion, cell growth assay) PMID:37787768
- SPOM_SPAC4A8.14: SPAC4A8.14delta (deletion, cell growth assay) PMID:37787768
- scs2: scs2delta (deletion, cell growth assay) PMID:37787768
- fus1: fus1delta (deletion, cell growth assay) PMID:37787768
- akr7 (pyridoxal reductase): akr7delta (deletion, cell growth assay) PMID:37787768
- rec15: rec15delta (deletion, cell growth assay) PMID:37787768
- nse5: nse5delta (deletion, cell growth assay) PMID:37787768
- mug178: mug178delta (deletion, cell growth assay) PMID:37787768
- tsc1: tsc1delta (deletion, cell growth assay) PMID:37787768
- rec24: rec24delta (deletion, cell growth assay) PMID:37787768
- oca2: oca2delta (deletion, cell growth assay) PMID:37787768
- rpl2401: rpl2401delta (deletion, cell growth assay) PMID:37787768
- SPOM_SPAC688.12C: SPAC688.12cdelta (deletion, cell growth assay) PMID:37787768
- spt2: spt2delta (deletion, cell growth assay) PMID:37787768
- glo2: glo2delta (deletion, cell growth assay) PMID:37787768
- SPOM_SPCC794.06 (TDT malic acid transporter): SPCC794.06delta (deletion, cell growth assay) PMID:37787768
- SPOM_SPAC644.13C: yip4delta (deletion, cell growth assay) PMID:37787768
- dbp3: dbp3delta (deletion, cell growth assay) PMID:37787768
- mam1: mam1delta (deletion, cell growth assay) PMID:37787768
- SPOM_SPAC1002.20: SPAC1002.20delta (deletion, cell growth assay) PMID:37787768
- rhp23: rhp23delta (deletion, cell growth assay) PMID:37787768
- rex2: rex2delta (deletion, cell growth assay) PMID:37787768
- pet802: pet802delta (deletion, cell growth assay) PMID:37787768
- set5 (histone lysine methyltransferase Set5): set5delta (deletion, cell growth assay) PMID:37787768
- ftm1: ftm1delta (deletion, cell growth assay) PMID:37787768
- ppr4 (translation regulator Ppr4): ppr4delta (deletion, cell growth assay) PMID:37787768
- SPOM_SPBC409.08: SPBC409.08delta (deletion, cell growth assay) PMID:37787768
- cgi121: cgi121delta (deletion, cell growth assay) PMID:37787768
- SPOM_SPBC30B4.09: SPBC30B4.09delta (deletion, cell growth assay) PMID:37787768
- SPOM_SPCC1442.11C: SPCC1442.11cdelta (deletion, cell growth assay) PMID:37787768
- rpl1603: rpl1603delta (deletion, cell growth assay) PMID:37787768
- SPOM_SPCC1672.09: SPCC1672.09delta (deletion, cell growth assay) PMID:37787768
- duf8901 (cobalt/nickel-dependent phosphatase): duf8901delta (deletion, cell growth assay) PMID:37787768
- mxr2: mxr2delta (deletion, cell growth assay) PMID:37787768
- ski7: ski7delta (deletion, cell growth assay) PMID:37787768
- SPOM_SPAC9.08C: SPAC9.08cdelta (deletion, cell growth assay) PMID:37787768
- SPOM_SPBC20F10.02C: SPBC20F10.02cdelta (deletion, cell growth assay) PMID:37787768
- arg6: arg6delta (deletion, cell growth assay) PMID:37787768
- ght5: ght5delta (deletion, cell growth assay) PMID:37787768
- ahk1 (protein ahk1): ahk1delta (deletion, cell growth assay) PMID:37787768
- any1: any1delta (deletion, cell growth assay) PMID:37787768
- SPOM_SPBC21B10.15: SPBC21B10.15delta (deletion, cell growth assay) PMID:37787768
- SPBC460.04c: SPBC460.04cdelta (deletion, cell growth assay) PMID:37787768
- mug147 (protein mug147): mug147delta (deletion, cell growth assay) PMID:37787768
- clr3 (class 2 histone deacetylase Clr3): clr3delta (deletion, cell growth assay) PMID:37787768
- ish1: ish1delta (deletion, cell growth assay) PMID:37787768
- rga3: rga3delta (deletion, cell growth assay) PMID:37787768
- eap1: eap1delta (deletion, cell growth assay) PMID:37787768
- SPOM_SPBC56F2.05C (transcription factor): SPBC56F2.05cdelta (deletion, cell growth assay) PMID:37787768
- SPOM_SPAPB1E7.08C (transporter): SPAPB1E7.08cdelta (deletion, cell growth assay) PMID:37787768
- SPOM_SPAC186.06: SPAC186.06delta (deletion, cell growth assay) PMID:37787768
- rex3 (exonuclease Rex3): rex3delta (deletion, cell growth assay) PMID:37787768
- plg7: plg7delta (deletion, cell growth assay) PMID:37787768
- gcs2: gcs2delta (deletion, cell growth assay) PMID:37787768
- tgs1: tgs1delta (deletion, cell growth assay) PMID:37787768
- atp25: atp25delta (deletion, cell growth assay) PMID:37787768
- SPOM_SPCC306.07C: SPCC306.07cdelta (deletion, cell growth assay) PMID:37787768
